Organism: Homo sapiens
Source: miEAA, miRTarBase mature

microRNAs (12):
- hsa-miR-6826-3p
- hsa-miR-6887-3p
- hsa-miR-214-5p
- hsa-miR-4691-5p
- hsa-miR-6735-3p
- hsa-miR-141-5p
- hsa-miR-335-5p
- hsa-miR-6792-3p
- hsa-miR-6795-3p
- hsa-miR-6749-3p
- hsa-miR-7107-5p
- hsa-miR-1234-3p

microRNA set: GBX2
